Organism: Homo sapiens
Source: Probes & Drugs

Targets (23):
- OPRK1 (opioid receptor kappa 1): biochemical pActivity 5.54
- HTR2A (5-hydroxytryptamine receptor 2A): biochemical pActivity 9.59
- KCNH2 (potassium voltage-gated channel subfamily H member 2): biochemical pActivity 6.7; cellular pActivity 6.7
- SLC6A4 (solute carrier family 6 member 4): biochemical pActivity 5.96
- ADRA2A (adrenoceptor alpha 2A): biochemical pActivity 5.7
- ADRA2B (adrenoceptor alpha 2B): biochemical pActivity 6.18
- HTR6 (5-hydroxytryptamine receptor 6): biochemical pActivity 5.29
- DRD4 (dopamine receptor D4): biochemical pActivity 7.78; cellular pActivity 8.54
- SIGMAR1 (sigma receptor chaperone 1): biochemical pActivity 6.16
- HTR1A (5-hydroxytryptamine receptor 1A): biochemical pActivity 6.29
- DRD3 (dopamine receptor D3): biochemical pActivity 5.99
- DRD2 (dopamine receptor D2): cellular pActivity 6.75
- HRH1 (histamine receptor H1): biochemical pActivity 7.51
- ADRA2C (adrenoceptor alpha 2C): biochemical pActivity 5.99
- HTR7 (5-hydroxytryptamine receptor 7): biochemical pActivity 6.13
- HTR5A (5-hydroxytryptamine receptor 5A): biochemical pActivity 5.17
- SLC6A3 (solute carrier family 6 member 3): biochemical pActivity 5.57
- ADRA1A (adrenoceptor alpha 1A): biochemical pActivity 7.42
- ADRA1B (adrenoceptor alpha 1B): biochemical pActivity 7.42
- TMEM97 (transmembrane protein 97): biochemical pActivity 5.88
- HTR2B (5-hydroxytryptamine receptor 2B): biochemical pActivity 9.59
- ADRA1D (adrenoceptor alpha 1D): biochemical pActivity 7.42
- HTR2C (5-hydroxytryptamine receptor 2C): biochemical pActivity 9.59

Compound: FANANSERIN
